Organism: Mus musculus
Source: Alliance of Genome Resources disease annotations
Evidence codes: IEA electronic annotation

Associated genes (1):
- Fth1 (ferritin heavy polypeptide 1): implicated via orthology, IEA based on FTH1 (Hsa)

Disease: hemochromatosis type 5
A hemochromatosis that has material basis in heterozygous mutation in the FTH1 gene on chromosome 11q12.
Identifier: DOID:0111031
Synonyms: FTH1-associated iron overload; FTH1-related iron overload; HEREDITARY HEMOCHROMATOSIS TYPE 5; HFE5; iron overload, autosomal dominant
Parent terms: is a hemochromatosis
